cul2-ring ubiquitin ligase complex
Homo sapiens, Harmonizome dataset COMPARTMENTS Curated Protein Localization Evidence Scores

A ubiquitin ligase complex in which a cullin from the Cul2 subfamily and a RING domain protein form the catalytic core; substrate specificity is conferred by an elongin-BC adaptor and a SOCS/BC box protein. (Gene Ontology, GO_0031462)

Set type: cellular component
Association: protein-cellular component associations by integrating evidence from manual literature curation
Measurement: association by literature curation

Genes (7):
- RBX1 (ring-box 1)
- ZER1 (zyg-11 related cell cycle regulator)
- CUL2 (cullin 2)
- ELOB (elongin B)
- ASB4 (ankyrin repeat and SOCS box containing 4)
- COMMD1 (copper metabolism domain containing 1)
- GLMN (glomulin)
